Organism: Gallus gallus
Source: Gene Ontology annotations
Aspect: biological process
Evidence codes: IEA electronic annotation

Genes annotated directly: involved in, IEA (8):
BIN1, SORL1, CLU, ADAM10, IGF1, GDPD5, RTN1, GGA3

GO term: negative regulation of amyloid-beta formation
Any process that stops, prevents or reduces the frequency, rate or extent of amyloid-beta formation.
Identifier: GO:1902430
Synonyms: down regulation of beta-amyloid formation; down-regulation of beta-amyloid formation; downregulation of beta-amyloid formation; negative regulation of beta-amyloid formation
Parent terms: is a regulation of amyloid-beta formation; is a negative regulation of amyloid precursor protein catabolic process
Regulates: negatively regulates amyloid-beta formation
